OLIG1 (oligodendrocyte transcription factor 1)
Homo sapiens, ChEA3, Enrichr query co-occurrence library

Content: the 300 genes that most often appear with the factor in gene lists submitted for enrichment analysis

Co-occurring genes (297):
OLIG2, NPPC, EGR1, PLPPR3, FOS, MRTFA, CA2, CACNA1A, DDIT4, ITM2C, BHLHE40, ID3, PLEKHB1, SGK1, LPAR1, DUSP6, ENPP2, IGFBP2, CDKN1A, ID1, SERPINE2, PTGDS, FABP7, ID2, PXDN,
DPYSL2, NCOA3, SULF2, BASP1, SOX8, ATF3, DLEC1, PLP1, SERPINB8, TXNIP, PTP4A3, SOX2, JUN, RTN1, HTRA1, CD9, DDR2, CXXC1, ENC1, VIM, MAFB, NDRG1, DUSP12, LRIG1, JUNB,
PLPP3, FADS1, VCAN, GSN, AURKB, S100B, CKB, NTRK2, CCN2, EGR3, EDNRB, APOE, SPARC, KCNJ10, PDK4, LHFPL3, MGLL, LMO2, CACNA2D3, APOD, BCAN, MLF2, SLC1A3, KLF4, FABP5P1,
PXMP2, LGALS1, NR4A2, PLLP, LPL, GAP43, AQP4, PRNP, FOSB, CSRP1, RGS16, SORL1, EGR2, ID4, PSAT1, CLDN11, CMTM5, RAB31, CAMK2N1, RHOB, TINAGL1, SOX10, GLUL, PREX1, CXCL10,
NEFL, IFIT3, SGK3, HOOK2, CDKN1C, CAMK2B, NR4A1, ATP1B1, CST3, CXCR4, TRAF3, GPRC5B, GFAP, PLA2G7, ADM, NDRG2, OLFM1, SLC6A1, BCL6, GJA1, NRN1, ALDOC, S100A8, IFITM3, RHOU,
ATP1A2, LHX2, GAD1, ZBTB16, CCND2, LMTK1, CLU, ALDH1A1, TUBB2B, TUBA1A, PTN, CCND1, SOX9, MARCKSL1, CEBPB, NPTX2, PCDHB16, CSTB, ERCC2, SOCS3, PRKCSH, MOBP, IGFBP3, S100A9, THY1,
TUBB2A, FAM107A, EFHD1, INSM1, GADD45G, BHLHE22, PDGFRA, ACTB, GPM6A, KLF2, LZTS1, LY6E, HOOK1, MT2A, NCAM1, ASCL1, FKBP5, BTG2, RGS2, FSCN1, CXCL14, ETV5, IGFBP5, CCN1, PTPRZ1,
G0S2, TESC, DNER, CRYM, BCL11A, SPOCK1, COL9A3, AGXT, NR2F1, LGALSL, NNAT, STMN2, SPARCL1, GPR37, FXYD6, CD83, SMIM29, NCALD, FZD9, TTYH1, CEBPA, TNS3, ATP1B2, TSPAN2, IRS2,
CRYAB, BCAS1, S100A10, VSIG2, CEBPD, RFX4, CCL2, PRKCB, VGF, CTDSP2, PPP1R14A, ZCCHC24, SELENOP, DPYSL3, TIMP2, HES6, PADI2, GPM6B, PDPK1, SLC1A2, PIGU, CRMP1, DUSP4, RCAN2, PKN1,
SIRPA, PHGDH, HSPB1, PCDH8, HMOX1, CSPG5, TPPP3, CHST2, HSPA2, CTSS, NRGN, WSCD1, CX3CR1, ADGRG1, GDF15, CSF1R, BCAT1, MOG, HEY1, FGFR3, HOPX, IER3, LGALS3, IRF8, TUBB3,
SMOC1, TUBB4A, SYT1, VEGFA, ZIC1, CELSR1, EPAS1, RAP1GAP, MAPT, SOX11, NELL2, NRIP3, SOAT2, ADAMTS1, CYP1B1, CD44, SYT11, CREB5, GC, TGFBI, SCG2, CD36, GADD45A, MFSD2A, HES5,
CPLX1, CADPS2, APLP1, GADD45B, B2M, TSPAN7, MID1IP1, POLR2D, TYROBP, DLL1, CHD6, CALB2, PLXNC1, TIMP3, TAC1, GAS7, CNTN1, NOL3, MLC1, FA2H, LAPTM5, TNFAIP6
